Gene set: subcapsular cataracts
Species: Mus musculus (genes given as human orthologs)
Database: Harmonizome dataset MPO Gene-Phenotype Associations
Description: A cataract that affects the region of the lens directly beneath the capsule of the lens. (Human Phenotype Ontology, HP_0000523)
Link: http://www.informatics.jax.org/searches/Phat.cgi?id=MP:0010251
Set type: phenotype
Association: gene-phenotype associations from phenotyping studies of knockout mice
Measurement: association by various assays depending on phenotype

Genes (7):
BMP4, COL4A1, CRYBA2, CRYBB2, DMD, RGN, SPARC
